# lipophagy

Organism: Sus scrofa
Source: Gene Ontology annotations
Aspect: biological process
Evidence codes: IEA electronic annotation

The selective degradation of lipid droplets by macroautophagy.

Genes annotated directly (2):
- AUP1 (AUP1 lipid droplet regulating VLDL assembly factor): involved in, IEA
- SPART (spartin): involved in, IEA

Identifier: GO:0061724
Parent terms: is a macroautophagy
